GOBP_PEPTIDYL_LYSINE_HYDROXYLATION
Mus musculus, MSigDB 2026.2.Mm, GO biological process

peptidyl-lysine hydroxylation

Exact source: GO:0017185

Members (8):
- Vps33b (vacuolar protein sorting 33B)
- Plod3 (procollagen-lysine, 2-oxoglutarate 5-dioxygenase 3)
- Fkbp10 (FK506 binding protein 10)
- Jmjd6 (jumonji domain containing 6)
- P3h3 (prolyl 3-hydroxylase 3)
- Vipas39 (VPS33B interacting protein, apical-basolateral polarity regulator, spe-39 homolog)
- P3h4 (prolyl 3-hydroxylase family member 4 (non-enzymatic))
- Plod1 (procollagen-lysine, 2-oxoglutarate 5-dioxygenase 1)
